Organism: Homo sapiens
Source: DGIdb

Targets (6):
- CD34 (CD34 molecule): NCI
- GCG (glucagon): NCI
- GPI (glucose-6-phosphate isomerase): NCI
- PIK3CG (phosphatidylinositol-4,5-bisphosphate 3-kinase catalytic subunit gamma): NCI
- SLC2A4 (solute carrier family 2 member 4): NCI
- TG (thyroglobulin): NCI

Compound: FLUORODEOXYGLUCOSE F18
